ZNF780A (zinc finger protein 780A)
Homo sapiens, ChEA3, Enrichr query co-occurrence library

Content: the 300 genes that most often appear with the factor in gene lists submitted for enrichment analysis

Co-occurring genes (298):
EGR1 ZNF780B NCOA3 LCOR ZNF260 BMPR2 RICTOR PDPK1 COLEC11 MBNL1 ZNF302 EEA1 PHIP ZNF644 ZNF268 TXNIP ZNF91 SLC7A11 NIPBL KLF12 ZNF566 FEM1C TAOK1 ZNF420 ZNF546
FZD9 BRWD1 CREBRF STAG2 CCNT2 DBT ZNF585A YOD1 ATRX PIK3R1 ZBTB41 ROCK2 MAP3K1 ZNF638 TASOR PRKACB PSD3 IL6ST INSL6 MDM2 ARRDC3 VPS13A ZNF226 ZNF292 LPP
ANKRD12 ZC3H6 NRIP1 PCMTD1 ZMAT3 NAPEPLD NUFIP2 ZNF518A PXDN PHF3 SPRED1 PIK3CA SESN3 ZNF493 ZNF148 PIGU RSBN1 ZFP14 EDEM3 USP47 TRIM13 ZNF180 ZNF654 CREB1 PGAP1
BHLHE40 GNPDA1 ZC3H12C MINDY2 BCLAF1 CHD6 SAMD9 DMXL1 LNPEP SMCHD1 NR3C1 HOOK2 ARHGAP5 MIER3 KLHL24 DNAJB4 CHD9 ATM FOS TRIP11 SNX13 MKLN1 CAMSAP2 G2E3 ZNF33B
CTDSP2 N4BP2L2 RANBP2 AURKB TBL1XR1 CLK4 PTAR1 DENND1B ZDBF2 TCF7L2 ZNF227 FAM217B ARL4C THBS1 CADPS2 XRN1 OSBPL8 JMY PMAIP1 ZMYM1 CPEB4 TRPS1 DCP2 SERPINB8 PKN2
SAMD9L ZFP30 SRSF1 TNRC6B ARHGAP42 BLTP1 HYCC2 BBS10 HHAT HECA EEIG2 UBN2 APAF1 VCAN FCHO2 SACS LRATD2 ZEB1 RFX3 ZNF189 ZMYM2 SCAF11 ZNF12 ZNF43 SPOPL
TSC22D2 PLEKHA1 ARID5B DDIT4 CEP97 PTEN TRAF3 SESN2 PDE4D SLC5A3 CD2AP RORA SCAMP1 VEGFA ZNF429 NCOA2 CAND1 ZNF33A ZNF117 BAZ2B POLR1B FBXL4 PKN1 IREB2 ATAD2B
ZNF594 RALGPS2 CDK6 SMARCAD1 GCC2 RASA1 SENP7 SLC26A2 ZNF248 ZNF37A CDKN1A ELK4 SCAI DENND4C KMT2C PREPL MIB1 ZNF322P1 ZNF772 ITM2C PTPN4 NFIB AHR ZNF253 WASHC4
TRIM23 EPHA4 SKIL TTC14 HOOK1 ETNK1 MED13 MEF2C RESF1 ZNF254 DST AKT3 CASP8AP2 ID3 KLHL28 ARID4A PTPN18 OXR1 SLC38A2 MYSM1 RBM12B ZDHHC21 DMTF1 TMEM106B LDLR
MRTFB SOS1 LYRM7 LYST KLF10 BBX CCDC186 ZNF224 DDR2 HNRNPU ZBTB6 DPY19L4 PNISR ZNF235 SMAD7 USP53 TIA1 ZC3H4 PPP1R12A KBTBD7 PJA2 DUSP5 DMXL2 MYO5A GOPC
APOL6 TP53INP1 ZNF708 ZNF680 SECISBP2L PBX1 HIPK3 PRNP ZBTB10 LUC7L3 ZDHHC20 ACAP2 CHD1 SMIM29 ZNF451 MAN1A2 RAB8B TAB3 ZFP62 SLFN5 ZHX1 ZNF84 ID1 CLOCK SLC2A3
AAK1 FKBP14 HOOK3 VPS13C INTS6 RRM2B ZNF234 ZNF507 ZNF569 FOXN2 RO60 HSPA4L RBPJ PDS5B BCAT1 XIAP FNIP1 RHOB LYSMD3 PHF20L1 LMBRD2 PPP6R3 ABCA1
